GABA-A receptor complex
Gallus gallus, Gene Ontology annotations

A protein complex which is capable of GABA-A receptor activity. In human, it is usually composed of either two alpha, two beta and one gamma chain of the GABA-A receptor subunits or 5 chains of the GABA-A receptor subunits rho1-3 (formally known as GABA-C receptor).

Identifier: GO:1902711
Parent terms: is a GABA receptor complex
Aspect: cellular component
Evidence codes: IBA biological aspect of ancestor; IEA electronic annotation; ISS sequence or structural similarity

Genes annotated directly (3):
- GABRA1 (gamma-aminobutyric acid type A receptor alpha1 subunit): part of, ISS; IBA
- GABRB3 (gamma-aminobutyric acid type A receptor beta3 subunit): part of, IBA; IEA; ISS
- GABRG2 (gamma-aminobutyric acid type A receptor gamma2 subunit): part of, ISS; IBA; IEA

Genes annotated directly: part of, IBA; IEA (5):
- GABRA5 (gamma-aminobutyric acid type A receptor alpha5 subunit)
- GABRE (gamma-aminobutyric acid type A receptor gamma3 subunit)
- GABRA4 (gamma-aminobutyric acid type A receptor alpha4 subunit)
- GABRA3 (gamma-aminobutyric acid type A receptor alpha3 subunit)
- GABRD (gamma-aminobutyric acid type A receptor delta subunit)

Genes annotated directly: part of, IBA (8):
- GABRR3 (gamma-aminobutyric acid type A receptor rho3 subunit)
- GABRP (gamma-aminobutyric acid type A receptor pi subunit)
- GABRA6 (gamma-aminobutyric acid type A receptor alpha6 subunit)
- GABRQ (gamma-aminobutyric acid (GABA) A receptor, theta)
- LOC428967 (gamma-aminobutyric acid receptor subunit pi-like)
- GABRR2 (gamma-aminobutyric acid type A receptor rho2 subunit)
- GABRR1 (gamma-aminobutyric acid type A receptor rho1 subunit)
- GABRG1 (gamma-aminobutyric acid type A receptor gamma1 subunit)
